Organism: Candida albicans SC5314
Source: Gene Ontology annotations
Aspect: cellular component
Evidence codes: IBA biological aspect of ancestor

Genes annotated directly (2):
- ILV2: part of, IBA
- ILV6: part of, IBA

GO term: acetolactate synthase complex
A dimeric (a large and a small chain) or tetrameric (two large and two small chains) enzyme complex. Catalyzes the formation of acetolactate from pyruvate.
Identifier: GO:0005948
Synonyms: acetohydroxyacid synthase complex
Parent terms: is a transferase complex; part of cytoplasm
